# PDK1 (pyruvate dehydrogenase kinase 1)

Organism: Homo sapiens
Source: KEA3, BioGRID 2021 library
Content: binding partners from BioGRID

Interacting proteins (304):
AARS2, AASS, ABHD10, ACAA2, ACAD9, ACADM, ACADSB, ACADVL, ACAT1, ACO2, ACOT1, ACOT2, ACOT9, AFG3L2, AK3, AK4, AKT1, ALAS1, ALDH18A1, ALDH1B1, ALDH2, ALDH4A1, ANGEL2, APLNR, ARNT,
ATG4A, ATP5F1B, ATP5F1C, ATP5F1D, ATP5PB, ATP5PD, ATP5PF, ATP5PO, ATPAF1, ATPAF2, AUH, BCKDHA, BCKDHB, BLVRA, C1QBP, C8orf82, CARS2, CBFA2T3, CCDC93, CELF2, CLPP, CLPX, COG4, COL4A5, COQ5,
COX4I1, COX5B, CRBN, CS, DAP3, DARS2, DENR, DHTKD1, DHX30, DLAT, DLST, DUT, ECH1, ECHS1, ECI2, EGFR, ELAC2, ERAL1, ETFA, ETFB, FASTKD4, FASTKD5, FGFR1, FLAD1, FMC1,
FOXD4, GATB, GATC, GATD3, GFM1, GLRX5, GLS, GLUD1, GRSF1, GTPBP3, GUF1, HADHA, HAGH, HARS2, HIBCH, HIF1A, HINT2, HLA-B, HLA-DPA1, HMGN1, HSCB, HSD17B10, HSD17B8, HSDL2, IARS2,
IBA57, IDH3A, IDH3B, ILKAP, ISCA1, ISCU, ITGB3, KARS1, KAT2B, KGD4, LAMP3, LAMTOR5, LARS2, LETM1, LONP1, LRPPRC, LYPLAL1, LYRM4, LYRM7, MALSU1, MCUR1, MDH2, ME2, METTL15, METTL17,
MGME1, MKNK1, MMAB, MMUT, MRM3, MRPL1, MRPL10, MRPL12, MRPL13, MRPL14, MRPL15, MRPL21, MRPL24, MRPL27, MRPL28, MRPL3, MRPL32, MRPL37, MRPL38, MRPL39, MRPL4, MRPL40, MRPL41, MRPL42, MRPL43,
MRPL44, MRPL45, MRPL46, MRPL47, MRPL49, MRPL50, MRPL53, MRPL58, MRPS10, MRPS11, MRPS14, MRPS16, MRPS18A, MRPS18B, MRPS2, MRPS22, MRPS23, MRPS24, MRPS25, MRPS26, MRPS27, MRPS30, MRPS31, MRPS33, MRPS34,
MRPS35, MRPS5, MRPS6, MRPS7, MRPS9, MRRF, MTHFD1L, MTHFD2, MTIF2, MTIF3, MTNAP1, MTOR, MTRES1, MTRF1L, MYC, MYH1, NARS2, NDUFA12, NDUFA2, NDUFA5, NDUFA6, NDUFA7, NDUFA9, NDUFAF1, NDUFAF2,
NDUFAF3, NDUFAF5, NDUFAF7, NDUFS1, NDUFS2, NDUFS3, NDUFS4, NDUFS5, NDUFS6, NDUFS7, NDUFV1, NDUFV2, NECTIN3, NFS1, NME2P1, NME4, NRBP2, NRDC, NSFL1C, NT5DC2, NT5DC3, NUDT19, OAT, OGDH, OXCT1,
OXLD1, OXSM, PDE12, PDHA1, PDHB, PDHX, PDK1, PDK2, PDK3, PDK4, PDP1, PDPR, PIK3CA, PKN1, PKN2, PMPCA, PMPCB, PNPT1, POLDIP2, POLG, PPA2, PPIF, PRDX3, PREPL, PTCD1,
PTCD3, PTPN6, PYCR1, PYCR2, PYURF, QRSL1, RALGDS, RASSF8, RIMS1, RPS6KB1, RPTOR, RTN4IP1, SARS2, SDHA, SDHB, SGK1, SHMT2, SIRT3, SLC18A1, SLIRP, SPG7, SPRYD4, SRCAP, SSBP1, STXBP2,
SUCLA2, SUCLG1, SUCLG2, SUPV3L1, TACO1, TARS2, THEM4, THG1L, THNSL1, TIMM13, TIMM44, TNK2, TRIM47, TRMT10C, TRMT11, TRMT5, TRMT61B, TRUB2, TSFM, UQCC1, UQCC2, USP4, VARS2, VKORC1, VWA8,
WARS2, XRCC6, YARS2, ZNFX1
